positive regulation of cholesterol storage
Canis lupus familiaris, Gene Ontology annotations

Any process that increases the rate or extent of cholesterol storage. Cholesterol storage is the accumulation and maintenance in cells or tissues of cholesterol, cholest-5-en-3 beta-ol, the principal sterol of vertebrates and the precursor of many steroids, including bile acids and steroid hormones.

Identifier: GO:0010886
Parent terms: is a positive regulation of lipid storage; is a regulation of cholesterol storage
Regulates: positively regulates cholesterol storage
Aspect: biological process
Evidence codes: IBA biological aspect of ancestor; IEA electronic annotation

Genes annotated directly (1):
- MSR1 (macrophage scavenger receptor 1): involved in, IBA; IEA

Genes annotated directly: involved in, IEA (4):
APOB, CD36, EHD1, SREBF2
